GO term: negative regulation of immature T cell proliferation in thymus
Species: Canis lupus familiaris
Database: Gene Ontology annotations
Description: Any process that stops, prevents, or reduces the frequency, rate or extent of immature T cell proliferation in the thymus.
Identifier: GO:0033088
Synonyms: negative regulation of thymic T cell proliferation; negative regulation of thymocyte cell proliferation; negative regulation of thymocyte proliferation
Parent terms: is a regulation of immature T cell proliferation in thymus; is a negative regulation of T cell differentiation in thymus; is a negative regulation of immature T cell proliferation
Regulates: negatively regulates immature T cell proliferation in thymus
Aspect: biological process
Evidence codes: IEA electronic annotation

Genes annotated directly (3):
- IHH (Indian hedgehog signaling molecule): involved in, IEA
- TMEM131L (transmembrane 131 like): involved in, IEA
- BMP4 (bone morphogenetic protein 4): involved in, IEA
